Organism: Homo sapiens
Source: Harmonizome dataset DisGeNET Gene-Disease Associations
Set type: disease
Association: gene-disease associations curated from genetic association studies
Measurement: genetic association by data aggregation from genome-wide association and other genetic association studies

Genes (10):
COL1A1, BEST1, CYP19A1, PTH, BGLAP, ESR1, DMD, LRP5, IGF1, SPARC

Gene set: Idiopathic Osteoporosis
Link: https://www.disgenet.org/browser/0/1/0/C0158447
